Organism: Aspergillus nidulans FGSC A4
Source: Gene Ontology annotations
Aspect: biological process
Evidence codes: IBA biological aspect of ancestor; IEA electronic annotation

Genes annotated directly (2):
- ANIA_06069 (DNA ligase (ATP) CDC9): involved in, IBA; IEA
- ANIA_10635 (chromatin-binding protein CTF4): involved in, IEA

GO term: Okazaki fragment processing involved in mitotic DNA replication
Any DNA replication, Okazaki fragment processing that is involved in mitotic cell cycle DNA replication.
Identifier: GO:1903461
Synonyms: DNA replication, Okazaki fragment processing involved in DNA replication involved in S phase involved in mitotic cell cycle; DNA replication, Okazaki fragment processing involved in DNA replication involved in S-phase involved in mitotic cell cycle; DNA replication, Okazaki fragment processing involved in mitotic nuclear cell cycle DNA replication
Parent terms: is a DNA replication, Okazaki fragment processing; is a mitotic cell cycle process; part of mitotic DNA replication
